GO0032880 regulation of protein localization
Rattus norvegicus, miEAA, miRWalk GO mature

microRNAs (3):
rno-miR-1-3p, rno-miR-15b-5p, rno-miR-16-5p
